Organism: Homo sapiens
Source: Harmonizome dataset DISEASES Experimental Gene-Disease Association Evidence Scores
Set type: disease
Association: gene-disease associations by integrating evidence from experimental studies
Measurement: genetic association by data aggregation from genome-wide association and other genetic association studies

Genes (11):
HBG1, HBS1L, BCL11A, APIP, SLC22A23, CTH, TSPYL4, AGTR2, IFRD1, AHRR, SLC8A3

Set: genetic disease
A disease that has_material_basis_in genetic variations in the human genome. (Human Disease Ontology, DOID_630)
